Organism: Homo sapiens
Source: GenCC gene-disease validity submissions

Genes (1):
- RAB7A (RAB7A, member RAS oncogene family): strong (autosomal dominant, Labcorp Genetics (formerly Invitae)) PMID:105068 PMID:7573046; supportive (autosomal dominant, Orphanet) PMID:20301462; strong (autosomal dominant, PanelApp Australia) PMID:12545426 PMID:17060578

Disease: Charcot-Marie-Tooth disease type 2B
Identifier: MONDO:0010949
